Organism: Homo sapiens
Source: Harmonizome dataset GO Molecular Function Annotations 2023
Set type: molecular function
Association: gene-molecular function associations from curated gene annotations
Measurement: association by literature curation

Genes (11):
- ALG5 (ALG5 dolichyl-phosphate beta-glucosyltransferase)
- GYG1 (glycogenin 1)
- GYG2 (glycogenin 2)
- GYS1 (glycogen synthase 1)
- GYS2 (glycogen synthase 2)
- POGLUT1 (protein O-glucosyltransferase 1)
- POGLUT2 (protein O-glucosyltransferase 2)
- POGLUT3 (protein O-glucosyltransferase 3)
- UGCG (UDP-glucose ceramide glucosyltransferase)
- UGGT1 (UDP-glucose glycoprotein glucosyltransferase 1)
- UGGT2 (UDP-glucose glycoprotein glucosyltransferase 2)

Gene set: UDP-glucosyltransferase activity
Catalysis of the transfer of a glucosyl group from UDP-glucose to an acceptor molecule. (Gene Ontology, GO_0035251)
Link: http://amigo.geneontology.org/amigo/term/GO:0035251
